telomerase RNA stabilization
Sus scrofa, Gene Ontology annotations

Prevention of degradation of telomerase RNA (TERC) molecules.

Identifier: GO:0090669
Synonyms: TERC stabilization
Parent terms: is a RNA stabilization
Aspect: biological process
Evidence codes: IEA electronic annotation

Genes annotated directly (3):
- DKC1 (dyskerin pseudouridine synthase 1): involved in, IEA
- NAF1 (nuclear assembly factor 1 ribonucleoprotein): involved in, IEA
- PARN (poly(A)-specific ribonuclease): involved in, IEA
